Organism: Homo sapiens
Source: DisGeNET, curated associations
Class: Disease or Syndrome

Associated genes (4):
- NGF (nerve growth factor): score 0.59; CTD; 1 papers
- TRPA1 (transient receptor potential cation channel subfamily A member 1): score 0.50; CTD; 2 papers
- ADCYAP1 (adenylate cyclase activating polypeptide 1): score 0.30; CTD; 1 papers
- EDN1 (endothelin 1): score 0.30; CTD; 1 papers

Disease: Overactive Bladder
UMLS: C0878773
